Pathway: congenital hemidysplasia with ichthyosiform erythroderma and limb defects pathway
Species: Rattus norvegicus
Database: Rat Genome Database Pathway Ontology annotations
Description: An X-linked dominant disorder with a range of phenotypes and reduced activities of several enzymes in a number of metabolic pathways.
Identifier: PW:0002439
Synonyms: congenital hemidysplasia with ichthyosiform erythroderma and limb defects disease pathway
Parent terms: is a X-linked genetic disease pathway; is a congenital limb deformities pathway
Evidence codes: ISO sequence orthology

Genes annotated directly: ISO from SMPDB (22):
Acat2 Cyp51 Dhcr24 Ebp Fdft1 Fdps Ggps1 Hmgcr Hmgcs1 Hsd17b7 Idi1 Lipa Lss Msmo1 Mvd Mvk Nsdhl Pmvk Sc5d Soat1 Sqle Tm7sf2
